all-trans-retinol dehydrogenase (NADP+) activity
Sus scrofa, Gene Ontology annotations

Catalysis of the reaction: all-trans-retinol + NADP+ = all-trans-retinal + NADPH + H+.

Identifier: GO:0052650
Synonyms: NADP-retinol dehydrogenase activity
Parent terms: is a alcohol dehydrogenase (NADP+) activity
Aspect: molecular function
Evidence codes: IBA biological aspect of ancestor; IDA direct assay; IEA electronic annotation; ISS sequence or structural similarity

Genes annotated directly (3):
- AKR1B1 (aldo-keto reductase family 1 member B): enables, IEA; ISS
- DHRS4 (dehydrogenase/reductase 4): enables, IDA PMID:12604222; IEA
- RDH13 (retinol dehydrogenase 13): enables, IEA; IBA

Genes annotated directly: enables, IEA (7):
RDH8 DHRS3 RDH12 RDH14 RDH11 DHRS7 RDH10
